GO term: central nervous system neuron differentiation
Species: Sus scrofa
Database: Gene Ontology annotations
Description: The process in which a relatively unspecialized cell acquires specialized features of a neuron whose cell body resides in the central nervous system.
Identifier: GO:0021953
Parent terms: is a neuron differentiation; part of central nervous system development
Child terms with annotated genes: ventral spinal cord interneuron differentiation (2); spinal cord motor neuron differentiation (2); spinal cord association neuron differentiation (2); commissural neuron differentiation in spinal cord (1); cerebellar Purkinje cell differentiation (2); cerebellar granule cell differentiation (2); pyramidal neuron differentiation (4); forebrain neuron differentiation (21); olfactory bulb interneuron differentiation (5); central nervous system neuron development (35); amacrine cell differentiation (3); retrotrapezoid nucleus neuron differentiation (1); midbrain dopaminergic neuron differentiation (7)
Aspect: biological process
Evidence codes: IBA biological aspect of ancestor; IEA electronic annotation

Genes annotated directly (4):
- BRINP1 (BMP/retinoic acid inducible neural specific 1): involved in, IBA
- BRINP2 (BMP/retinoic acid inducible neural specific 2): involved in, IBA; IEA
- BRINP3 (BMP/retinoic acid inducible neural specific 3): involved in, IBA
- NR4A2 (nuclear receptor subfamily 4 group A member 2): involved in, IBA

Further genes annotated to more specific terms (63):
- TOX (thymocyte selection associated high mobility group box)
- WNT9B (Wnt family member 9B)
- NOVA2 (NOVA alternative splicing regulator 2)
- SPTBN4 (spectrin beta, non-erythrocytic 4)
- ZMIZ1 (zinc finger MIZ-type containing 1)
- DLL4 (delta like canonical Notch ligand 4)
- UQCRQ (ubiquinol-cytochrome c reductase complex III subunit VII)
- B4GALT5 (beta-1,4-galactosyltransferase 5)
- C21orf91
- GRID2 (glutamate ionotropic receptor delta type subunit 2)
- CSF1R (colony stimulating factor 1 receptor)
- ERBB4 (erb-b2 receptor tyrosine kinase 4)
- PLXNA3 (plexin A3)
- ROBO1 (roundabout guidance receptor 1)
- SEMA3E (semaphorin 3E)
- CTNNB1 (catenin beta 1)
- MAP2 (microtubule associated protein 2)
- ROBO2 (roundabout guidance receptor 2)
- BLOC1S2 (biogenesis of lysosomal organelles complex 1 subunit 2)
- PROX1 (prospero homeobox 1)
- TBR1 (T-box brain transcription factor 1)
- PAFAH1B1 (platelet activating factor acetylhydrolase 1b regulatory subunit 1)
- CEND1 (cell cycle exit and neuronal differentiation 1)
- NEUROD4 (neuronal differentiation 4)
- NRP1 (neuropilin 1)
- DRAXIN (dorsal inhibitory axon guidance protein)
- LHX1 (LIM homeobox 1)
- LHX8 (LIM homeobox 8)
- NDNF (neuron derived neurotrophic factor)
- RAPGEF2 (Rap guanine nucleotide exchange factor 2)
- WNT2 (Wnt family member 2)
- OGDH (oxoglutarate dehydrogenase)
- WNT3 (Wnt family member 3)
- EPHA4 (EPH receptor A4)
- NRP2 (neuropilin 2)
- NTRK2 (neurotrophic receptor tyrosine kinase 2)
- WNT5A (Wnt family member 5A)
- KIFBP (kinesin family binding protein)
- SLIT2 (slit guidance ligand 2)
- ARHGAP35 (Rho GTPase activating protein 35)
- PTF1A (pancreas associated transcription factor 1a)
- NEUROD1 (neuronal differentiation 1)
- WNT1 (Wnt family member 1)
- LMX1A (LIM homeobox transcription factor 1 alpha)
- SPAST (spastin)
- LHX5 (LIM homeobox 5)
- C5H12orf57 (chromosome 5 C12orf57 homolog)
- PALS1 (protein associated with LIN7 1, MAGUK p55 family member)
- FAIM2 (Fas apoptotic inhibitory molecule 2)
- PHOX2B (paired like homeobox 2B)
- CHD5 (chromodomain helicase DNA binding protein 5)
- GBA2 (glucosylceramidase beta 2)
- SIN3A (SIN3 transcription regulator family member A)
- SZT2 (SZT2 subunit of KICSTOR complex)
- MNX1 (motor neuron and pancreas homeobox 1)
- TBX20 (T-box transcription factor 20)
- NFIB (nuclear factor I B)
- INHBA (inhibin subunit beta A)
- B4GALT6 (beta-1,4-galactosyltransferase 6)
- SCYL2 (SCY1 like pseudokinase 2)
- TAOK1 (TAO kinase 1)
- ASCL1 (achaete-scute family bHLH transcription factor 1)
- PLXNA1 (plexin A1)
